TG(22:1(13Z)/22:2(13Z,16Z)/18:2(9Z,12Z))
Homo sapiens, Harmonizome dataset HMDB Metabolites of Enzymes

Link: http://www.hmdb.ca/metabolites/HMDB51750
Set type: metabolite
Association: protein-metabolite associations by manual literature curation
Measurement: association by literature curation

Genes (34):
APOA1, APOA4, APOA5, APOB, APOC3, APOE, CD36, CEL, CES1, CETP, CPT1A, CPT1B, CPT2, DGAT1, DGAT2, LIPA, LIPC, LIPE, LIPF, LIPG, LPL, MGLL, MOGAT1, MOGAT2, MOGAT3,
MTTP, P4HB, PLB1, PNLIP, PNLIPRP1, PNLIPRP2, PNPLA3, PNPLA4, SLC27A1
